Set: Abruptio Placentae
Species: Homo sapiens
Database: Harmonizome dataset DisGeNET Gene-Phenotype Associations
Link: https://www.disgenet.org/browser/0/1/0/C0000832
Set type: phenotype
Association: gene-phenotype associations curated from genetic association studies
Measurement: genetic association by data aggregation from genome-wide association and other genetic association studies

Genes (11):
AGT, BHMT, CD46, CFH, CFI, F5, MT3, MTHFD1, MTHFR, NOS3, SLC19A1
